immunodeficiency 9
Rattus norvegicus, Alliance of Genome Resources disease annotations

A T cell deficiency characterized by early onset of recurrent infections due to defective T-cell activation, ectodermal dysplasia, and congenital myopathy that has material basis in homozygous or compound heterozygous mutation in the ORAI1 gene, which encodes a subunit of the plasma membrane calcium channel CRAC, on chromosome 12q24.31.

Identifier: DOID:0111976
Synonyms: CID due to ORAI1 deficiency; combined immunodeficiency due to ORAI1 deficiency; IMD9; immune dysfunction with T-cell inactivation due to calcium entry defect 1
Parent terms: is a autosomal recessive disease; is a T cell deficiency; is a severe combined immunodeficiency
Evidence codes: IEA electronic annotation

Associated genes (1):
- Orai1 (ORAI calcium release-activated calcium modulator 1): implicated via orthology, IEA based on ORAI1 (Hsa)
